Organism: Caenorhabditis elegans
Source: WormBase anatomy annotations

Genes expressed here (1):
- lon-3 (Cuticle collagen lon-3): WBPaper00005272

Structure: hyp7
Postembryonic large hypodermal syncytium
Identifier: WBbt:0004644
Parent terms: is a hyp7 precursor cell
